Disease: methylmalonic acidemia and homocysteinemia cblX type
Species: Caenorhabditis elegans
Database: Alliance of Genome Resources disease annotations
Description: A methylmalonic acidemia characterized by onset in infancy of severely delayed psychomotor development, failure to thrive, intellectual disability, and intractable epilepsy that has material basis in hemizygous or homozygous mutation in the HCFC1 gene on chromosome Xq28.
Identifier: DOID:0111814
Synonyms: combined defect in adenosylcobalamin and methylcobalamin synthesis, type cblX; HCFC1-RELATED CONDITION; MAXCX; METHYLMALONIC ACIDEMIA WITH HOMOCYSTINURIA, TYPE CBLX; methylmalonic aciduria with homocystinuria, type cblX; MRX3
Parent terms: is a X-linked recessive disease; is a Methylmalonic Aciduria and Homocystinuria; is a X-Linked Intellectual Developmental Disorders
Evidence codes: IEA electronic annotation

Associated genes (1):
- hcf-1 (Host cell factor homolog hcf-1): implicated via orthology, IEA based on HCFC1 (Hsa), Hcfc1 (Mmu)
